Organism: Caenorhabditis elegans
Source: WormBase development annotations

Genes expressed at this stage: WBPaper00040986 (56):
alr-1, ama-1, attf-4, C25D7.10, C50F7.5, cdc-5L, ceh-16, ceh-21, ceh-41, ceh-43, ceh-6, cep-1, cnd-1, dhhc-10, die-1, dsl-1, egl-27, egl-5, elt-1, elt-6, eor-1, F21D5.9, fkh-4, gadr-1, ges-1,
glp-1, lin-26, lin-39, lsy-27, mab-5, madf-10, mnm-2, moe-3, myrf-2, nfyb-1, nhr-171, nhr-23, nhr-25, nhr-49, nhr-68, nhr-69, pal-1, pgp-3, pha-4, R144.3, rad-54.L2, rbm-26, saeg-2, sdz-28, sup-37,
swsn-7, tbx-8, tps-2, ttx-3, unc-130, zip-8

Life stage: 488 min post first-cleavage Ce
The time period encompassing the 488th minute post first cleavage at 20 Centigrade with respect to Sulston's lineage tree.
Identifier: WBls:0000599
Parent terms: is a occurrent; is a C. elegans life stage occurring during 2-fold embryo; part of 2-fold embryo Ce
